Organism: Homo sapiens
Source: miEAA, NPInter mature

microRNAs (21):
- hsa-miR-106a-3p
- hsa-miR-106b-3p
- hsa-miR-18a-3p
- hsa-miR-18b-5p
- hsa-miR-20b-3p
- hsa-miR-302a-3p
- hsa-miR-302b-3p
- hsa-miR-302d-3p
- hsa-miR-302e
- hsa-miR-372-3p
- hsa-miR-373-3p
- hsa-miR-4735-5p
- hsa-miR-519d-3p
- hsa-miR-520a-5p
- hsa-miR-520b-3p
- hsa-miR-520c-3p
- hsa-miR-520d-5p
- hsa-miR-520e-3p
- hsa-miR-520f-3p
- hsa-miR-526b-3p
- hsa-miR-93-3p

microRNA set: OXNAD1
